# extension

Organism: Danio rerio
Source: ZFIN single-gene phenotypes, by affected structure or process
Aspect: zebrafish anatomy

The posterior elongated region of the yolk cell that forms during the segmentation period.

Genes whose perturbation gives this phenotype (226):
- afp4: (decreased size) WT + MO2-afp4 ZDB-PUB-140712-4
- aldh1l1: (shortened) WT + MO2-aldh1l1 ZDB-PUB-140513-121
- anh: (decreased thickness) anh<m767/m767> (AB) ZDB-PUB-970210-18
- apc: (decreased length) apc<hu745/hu745> ZDB-PUB-101004-15
- apela: (malformed) apela<a141/a141> (AB/TL) ZDB-PUB-140317-12
- apo: (decreased thickness) apo<m404/m404> (AB) ZDB-PUB-970210-18; (decreased thickness) apo<m491/m491> (AB) ZDB-PUB-970210-18
- apoc2: (decreased length) apoc2<sd38/sd38> ZDB-PUB-150606-8
- appl1: (decreased size) WT + MO2-appl1 ZDB-PUB-080506-13; (decreased size) WT + MO1-appl1 ZDB-PUB-080506-13
- appl2: (decreased size) WT + MO1-appl2 ZDB-PUB-080506-13; (decreased size) appl2<zf119/zf119> ZDB-PUB-080506-13
- arl6ip1: (decreased length) AB + MO1-arl6ip1 ZDB-PUB-120326-14; (decreased length) AB + MO2-arl6ip1 ZDB-PUB-090105-14; (decreased length) AB + MO2-arl6ip1 ZDB-PUB-120326-14; 1 more
- atg5: (decreased length) TU + MO1-atg5 ZDB-PUB-111122-13; (decreased length) TU + MO2-atg5 ZDB-PUB-111122-13
- atoh8: (decreased length) AB + MO2-atoh8 + MO5-tp53 ZDB-PUB-100614-28; (decreased length) AB + MO1-atoh8 + MO5-tp53 ZDB-PUB-100614-28
- bysl: (decreased thickness) bysl<hi3351Tg/hi3351Tg> ZDB-PUB-040708-1
- cad (carbamoyl-phosphate synthetase 2, aspartate transcarbamylase, and dihydroorotase): (decreased thickness) cad<hi2694Tg/hi2694Tg> ZDB-PUB-040708-1
- capn1a: (physical object quality) AB/TU + MO1-capn1a ZDB-PUB-160507-4
- cct3: (decreased thickness) cct3<hi383aTg/hi383aTg> ZDB-PUB-040708-1; (aplastic) cct3<hi383aTg/hi383aTg> ZDB-PUB-020521-9; (decreased thickness) cct3<hi383aTg/hi383aTg> ZDB-PUB-020521-9
- cdh17: (malformed) WT + MO1-cdh17 ZDB-PUB-020618-7
- cdh6: (decreased length) WT + MO2-cdh6 ZDB-PUB-070303-8; (decreased length) WT + MO1-cdh6 ZDB-PUB-070303-8; (decreased length) WT + MO3-cdh6 ZDB-PUB-080602-8; 2 more
- cdx4: (aplastic) cdx4<hi2092Tg/hi2092Tg> ZDB-PUB-020521-9; (aplastic) cdx4<tv205c/tv205c> ZDB-PUB-970210-12; (aplastic) cdx4<tl240a/tl240a> ZDB-PUB-970210-12
- cemip2: (decreased length) cemip2<sk38/sk38> ZDB-PUB-110914-2; (increased width) cemip2<sk38/sk38> ZDB-PUB-110914-2
- cenpl: (decreased thickness) cenpl<hi3505Tg/hi3505Tg> ZDB-PUB-040708-1
- cenpw: (decreased thickness) WT + MO11-tp53 + MO2-cenpw ZDB-PUB-110816-18; (decreased thickness) WT + MO1-cenpw ZDB-PUB-110816-18; (decreased thickness) WT + MO2-cenpw ZDB-PUB-110816-18
- chrd: (increased size) chrd<tm84/tm84> ZDB-PUB-970210-8; (increased size) chrd<tt250/tt250> ZDB-PUB-970210-8
- col8a1a (collagen, type VIII, alpha 1a): (decreased length) col8a1a<m208/m208> ZDB-PUB-081203-22
- cops6 (COP9 signalosome subunit 6): (aplastic) AB + MO1-cops6 ZDB-PUB-100105-30
- ctnnd1: (morphology) WT + MO3-ctnnd1 ZDB-PUB-120823-4
- cud: (decreased thickness) cud<m432/m432> (AB) ZDB-PUB-970210-18; (decreased thickness) cud<m409/m409> (AB) ZDB-PUB-970210-18
- cyp11a1.1: (decreased length) WT + MO1-cyp11a1.1 ZDB-PUB-051219-6
- ddit4: (decreased length) WT + MO1-ddit4 ZDB-PUB-130118-8; (decreased length) WT + MO2-ddit4 ZDB-PUB-130118-8
- ddx18: (shortened) ddx18<hi1727Tg/hi1727Tg> ZDB-PUB-110613-24
- ddx27: (decreased thickness) ddx27<hi1086aTg/hi1086aTg> ZDB-PUB-040708-1
- ddx55: (decreased thickness) ddx55<hi215Tg/hi215Tg> ZDB-PUB-040708-1
- ddx56: (decreased thickness) ddx56<hi3073Tg/hi3073Tg> ZDB-PUB-040708-1
- dgat2: (lipid droplet increased amount) dgat2<sa13945/sa13945> ZDB-PUB-241114-41
- dhfr: (absent) WT + MO1-dhfr + MO3-dhfr ZDB-PUB-111129-31; (decreased length) WT + MO1-dhfr + MO3-dhfr ZDB-PUB-111129-31
- dhx16: (decreased thickness) dhx16<hi4049Tg/hi4049Tg> ZDB-PUB-040708-1
- dkk3a: (decreased length) WT + MO1-dkk3a ZDB-PUB-100322-10
- dtl: (decreased thickness) dtl<hi447Tg/hi447Tg> ZDB-PUB-040708-1; (decreased thickness) dtl<hi447Tg/hi447Tg> ZDB-PUB-080826-21
- dvl2: (yolk decreased length) dvl2<sdu15/sdu15> ZDB-PUB-180807-5
- ebna1bp2: (decreased thickness) ebna1bp2<hi3625aTg/hi3625aTg> ZDB-PUB-040708-1
- ect2: (decreased thickness) ect2<hi3820aTg/hi3820aTg> ZDB-PUB-040708-1
- eif3g: (decreased thickness) eif3g<hi3663Tg/hi3663Tg> ZDB-PUB-040708-1
- eif3ha: (aplastic) AB + MO1-eif3ha ZDB-PUB-100105-30
- eif3hb: (morphology) AB/TU + MO2-eif3hb ZDB-PUB-100601-7; (morphology) AB/TU + MO3-eif3hb ZDB-PUB-100601-7; (decreased length) AB + MO1-eif3hb ZDB-PUB-100105-30
- eif4a1a: (decreased thickness) eif4a1a<hi2596Tg/hi2596Tg> ZDB-PUB-040708-1
- ent: (decreased thickness) ent<m584/m584> (AB) ZDB-PUB-970210-18
- eomesa: (distended) eomesa<fh105/fh105> (AB) ZDB-PUB-111207-4
- esco2: (decreased thickness) WT + MO1-esco2 ZDB-PUB-110609-59
- esr2a: (decreased size) WT + MO2-esr2a ZDB-PUB-110110-11; (edematous) WT + MO2-esr2a ZDB-PUB-110110-11; (decreased size) WT + MO2-esr2a + MO4-tp53 ZDB-PUB-110110-11; 1 more
- ezh2 (enhancer of zeste 2 polycomb repressive complex 2 subunit): (decreased thickness) ezh2<sa1199/sa1199> ZDB-PUB-180223-19
- f2: (decreased size) WT + MO1-f2 ZDB-PUB-090518-21
- fbl: (decreased thickness) fbl<hi2581Tg/hi2581Tg> ZDB-PUB-180227-2; (decreased thickness) fbl<hi2581Tg/hi2581Tg> ZDB-PUB-040708-1
- fbxo5: (decreased thickness) fbxo5<hi2648Tg/hi2648Tg> ZDB-PUB-040708-1
- flcn: (decreased thickness) AB + MO3-flcn ZDB-PUB-160709-3
- flvcr1: (shortened) WT + MO1-flvcr1 ZDB-PUB-150325-14; (shortened) WT + MO3-flvcr1 ZDB-PUB-150325-14
- fmr1: (decreased size) WT + MO1-fmr1 + MO2-fmr1 ZDB-PUB-061031-11
- fn1a: (shortened) fn1a<tl43c/tl43c> (AB/TU) ZDB-PUB-220623-10
- fosab: (morphology) WT + CRISPR1-fosab + CRISPR2-fosab ZDB-PUB-230904-62; (morphology) WT + MO2-fosab ZDB-PUB-230904-62
- foxh1: (decreased length) foxh1<pr1/pr1> ZDB-PUB-110609-58; (increased thickness) foxh1<pr1/pr1> ZDB-PUB-110609-58
- gak: (decreased thickness) WT + MO1-gak ZDB-PUB-100126-1
- gan: (absent) AB + MO1-gan ZDB-PUB-190911-9
- gon4lb: (decreased length) gon4lb<tu24/tu24> ZDB-PUB-100105-1
- gpc4: (decreased length) gpc4<m119/m119> ZDB-PUB-080422-11; (decreased length) gpc4<m119/m119> ZDB-PUB-080309-1; (aplastic) gpc4<m119/m119> ZDB-PUB-080309-1
- gtpbp4: (decreased thickness) gtpbp4<hi2345Tg/hi2345Tg> ZDB-PUB-040708-1
- hdac1 (histone deacetylase 1): (decreased size) hdac1<nl18/nl18>; f2Tg ZDB-PUB-190516-21
- heatr1: (decreased thickness) heatr1<hi932Tg/hi932Tg> ZDB-PUB-040708-1
- hexb: (distended) WT + MO1-hexb + MO2-hexb ZDB-PUB-090429-4
- hip1: (aplastic) WT + MO1-hip1 ZDB-PUB-100211-32; (aplastic) WT + MO2-hip1 ZDB-PUB-100211-32; (decreased size) WT + MO2-hip1 ZDB-PUB-100211-32; 1 more
- hmgcrb (3-hydroxy-3-methylglutaryl-CoA reductase b): (increased thickness) hmgcrb<s617/s617> ZDB-PUB-070212-31; (increased thickness) WT + MO1-hmgcrb ZDB-PUB-070212-31
- hoxa13a: (aplastic) WT + MO1-hoxa13a ZDB-PUB-090227-5
- hspa8: (decreased thickness) hspa8<hi138Tg/hi138Tg> ZDB-PUB-040708-1
- htt: (decreased size) WT + MO1-htt ZDB-PUB-070629-2; (aplastic) WT + MO2-htt ZDB-PUB-070629-2; (decreased size) WT + MO2-htt ZDB-PUB-070629-2; 1 more
- igfbp7: (morphology) AB/TU + MO1-igfbp7 ZDB-PUB-090629-14; (morphology) AB/TU + MO2-igfbp7 ZDB-PUB-090629-14
- itr: (decreased thickness) itr<m680/m680> (AB) ZDB-PUB-970210-18; (decreased thickness) itr<m221/m221> (AB) ZDB-PUB-970210-18; (decreased thickness) itr<m470/m470> (AB) ZDB-PUB-970210-18
- kcnh1a: (morphology) AB/TU + MO1-kcnh1a ZDB-PUB-120830-39
- kcnh1b: (morphology) AB/TU + MO1-kcnh1b ZDB-PUB-120830-39
- kdrl: (decreased amount) kdrl<y17/y17> ZDB-PUB-220312-6
- klf4: (NaK ionocyte decreased amount) WT + MO1-klf4 + MO2-klf4 ZDB-PUB-190402-19; (vH ionocyte decreased amount) WT + MO1-klf4 + MO2-klf4 ZDB-PUB-190402-19
- kmt2d: (decreased size) AB + CRISPR14-kmt2d + CRISPR15-kmt2d + CRISPR16-kmt2d ZDB-PUB-240124-10
- lama5: (hypoplastic) lama5<m538/m538> (AB) ZDB-PUB-071009-13; (decreased length) WT + MO1-lama5 ZDB-PUB-051207-18; (hypoplastic) WT + MO3-lama5 ZDB-PUB-071009-13; 1 more
- lamc1 (laminin subunit gamma 1): (quality) lamc1<sa379/sa379> (TL) ZDB-PUB-120207-1
- mak16: (decreased thickness) mak16<hi1055aTg/hi1055aTg> ZDB-PUB-020521-9; (aplastic) mak16<hi1055aTg/hi1055aTg> ZDB-PUB-020521-9; (decreased thickness) mak16<hi1055aTg/hi1055aTg> ZDB-PUB-040708-1
- matn1: (shortened) WT + MO3-matn1 + MO4-tp53 ZDB-PUB-140123-12; (shortened) WT + MO3-matn1 ZDB-PUB-140123-12
- mcc (MCC regulator of WNT signaling pathway): (decreased length) WT + MO1-mcc ZDB-PUB-140904-5; (decreased length) WT + MO2-mcc ZDB-PUB-140904-5
- med12: (decreased thickness) AB + MO2-med12 ZDB-PUB-110914-17; (decreased thickness) med12<gl10/gl10> ZDB-PUB-110914-17; (decreased thickness) med12<gl10/+>; med12<t25870/+> ZDB-PUB-110914-17
- mgaa: (degenerate) WT + MO1-mgaa ZDB-PUB-100105-40; (degenerate) WT + MO3-mgaa ZDB-PUB-100105-40; (degenerate) WT + MO2-mgaa ZDB-PUB-100105-40; 1 more
- mixl1 (Mix paired-like homeobox): (increased thickness) mixl1<s9/s9> ZDB-PUB-000616-3
- mmp14a: (decreased length) WT + MO4-mmp14a ZDB-PUB-080422-11
- mmp14b: (decreased length) WT + MO2-mmp14b ZDB-PUB-080422-11
- mpnd: (aplastic) AB + MO1-mpnd ZDB-PUB-100105-30
- mt2: (decreased amount) mt2<mu290/mu290> ZDB-PUB-150723-4; (decreased amount) mt2<mu292/mu292> ZDB-PUB-150723-4
- mtm1: (decreased size) WT + MO1-mtm1 ZDB-PUB-090217-12
- mysm1: (decreased length) AB + MO1-mysm1 ZDB-PUB-100105-30
- nampt1: (morphology) cz3331Tg + MO1-nampt1 ZDB-PUB-240430-8; (morphology) nampt1<t10pm/t10pm>; cz3331Tg + MO1-nampt1 ZDB-PUB-240430-8
- nog1: (decreased thickness) WT + MO1-nog1 ZDB-PUB-080212-1; (decreased thickness) WT + MO2-nog1 ZDB-PUB-080212-1
- nop14: (decreased thickness) nop14<hi63Tg/hi63Tg> ZDB-PUB-040708-1
- nop56: (decreased thickness) nop56<hi3101Tg/hi3101Tg> ZDB-PUB-040708-1
- nop58: (decreased thickness) nop58<hi3118Tg/hi3118Tg> ZDB-PUB-040708-1
- npc1: (cholesterol increased amount) npc1<hg37/hg37> ZDB-PUB-180824-1
- nphs1 (NPHS1 adhesion molecule, nephrin): (edematous) WT + MO2-nphs1 ZDB-PUB-140213-9
- nphs2: (edematous) WT + MO3-nphs2 ZDB-PUB-140213-9
- nr3c1: (edematous) WT + MO3-nr3c1 ZDB-PUB-110317-12; (edematous) WT + MO2-nr3c1 ZDB-PUB-110317-12
- optn (optineurin): (decreased length) optn<sa143/sa143> ZDB-PUB-141021-3
- otub1a: (decreased thickness) AB + MO1-otub1a ZDB-PUB-100105-30
- otud5b: (decreased thickness) AB + MO1-otud5b ZDB-PUB-100105-30
- pabpc1a: (decreased thickness) pabpc1a<hi3202bTg/hi3202bTg> ZDB-PUB-040708-1
- pacsin3: (aplastic) WT + MO1-pacsin3 ZDB-PUB-091215-55
- phf5a: (constricted) phf5a<hi1373Tg/hi1373Tg> ZDB-PUB-020521-9
- pink1: (decreased width) AB + MO1-pink1 + MO2-pink1 ZDB-PUB-080826-16
- plrg1: (decreased thickness) plrg1<hi3174aTg/hi3174aTg> ZDB-PUB-040708-1
- podxl: (edematous) AB + MO1-podxl ZDB-PUB-140101-5
- pola1: (aplastic) pola1<hi1146Tg/hi1146Tg> ZDB-PUB-040708-1
- pole2: (decreased thickness) pole2<hi783Tg/hi783Tg> ZDB-PUB-040708-1
- polr1a: (decreased thickness) polr1a<hi3639Tg/hi3639Tg> ZDB-PUB-040708-1; (decreased size) polr1a<sa1376/sa1376> (TL) ZDB-PUB-120207-1
- polr1f (RNA polymerase I subunit F): (decreased thickness) polr1f<hi2573aTg/hi2573aTg> ZDB-PUB-040708-1
- polr2g (RNA polymerase II subunit G): (decreased thickness) polr2g<hi3685Tg/hi3685Tg> ZDB-PUB-080826-21; (decreased thickness) polr2g<hi3685Tg/hi3685Tg> ZDB-PUB-040708-1
- popdc1: (decreased length) WT + MO2-popdc1 ZDB-PUB-121010-19; (decreased length) WT + MO1-popdc1 ZDB-PUB-121010-19
- psen1: (decreased size) WT + MO5-psen1 ZDB-PUB-071118-32; (decreased size) WT + MO6-psen1 ZDB-PUB-071118-32; (morphology) WT + MO6-psen1 ZDB-PUB-170618-5; 3 more
- psmd7: (decreased length) AB + MO1-psmd7 ZDB-PUB-100105-30
- ptenb: (decreased length) WT + MO1-ptenb ZDB-PUB-050930-12
- ptpn6: (edematous) WT + MO1-ptpn6 ZDB-PUB-130131-13
- ptpra: (decreased length) WT + MO1-ptpra ZDB-PUB-100302-20; (decreased length) ptpra<hu3334/hu3334> ZDB-PUB-100302-20
- ptw: (decreased thickness) ptw<m481/m481> (AB) ZDB-PUB-970210-18
- rab5c: (decreased size) WT + MO2-rab5c + MO3-rab5c ZDB-PUB-090429-4
- rbm14a (RNA binding motif protein 14a): (morphology) WT + MO1-rbm14a ZDB-PUB-191023-9
- rbp4 (retinol binding protein 4, plasma): (decreased length) WT + MO2-rbp4 ZDB-PUB-071023-20; (decreased length) WT + MO1-rbp4 ZDB-PUB-071023-20
- rdh10a (retinol dehydrogenase 10a): (increased thickness) WT + MO1-rdh10a + MO2-rdh10a + MO4-tp53 ZDB-PUB-150924-8; (shape) WT + MO1-rdh10a + MO2-rdh10a + MO4-tp53 ZDB-PUB-150924-8
- rhoab: (decreased length) WT + MO1-rhoab ZDB-PUB-050718-9; (increased thickness) WT + MO1-rhoab ZDB-PUB-050718-9; (decreased length) WT + MO2-rhoab ZDB-PUB-050718-9; 1 more
- rnasel2: (morphology) AB + MO2-rnasel5 ZDB-PUB-150520-15; (hypotrophic) AB + MO2-rnasel5 ZDB-PUB-150520-15
- ror2: (decreased length) WT + MO3-ror2 ZDB-PUB-140904-5
- rp2: (decreased size) AB + MO1-rp2 ZDB-PUB-150703-11; (decreased width) AB + MO4-rp2 ZDB-PUB-110207-17
- rpl10a: (decreased size) AB + MO2-rpl10a ZDB-PUB-191204-19; (decreased size) rpl10a<myz1/myz1> (AB) ZDB-PUB-191204-19; (decreased size) AB + MO1-rpl10a ZDB-PUB-191204-19
- rpl11: (decreased thickness) AB + MO1-rpl11 ZDB-PUB-061229-22; (decreased size) WT + MO1-rpl11 ZDB-PUB-090112-14; (decreased thickness) WT + MO1-rpl11 ZDB-PUB-090112-14; 3 more
- rpl12: (decreased thickness) rpl12<hi3076Tg/hi3076Tg> ZDB-PUB-040708-1
- rpl13: (decreased thickness) rpl13<hi1016Tg/hi1016Tg> ZDB-PUB-040708-1
- rpl14: (decreased thickness) rpl14<hi823Tg/hi823Tg> ZDB-PUB-040708-1
- rpl19: (decreased thickness) rpl19<hi1987Tg/hi1987Tg> ZDB-PUB-040708-1
- rpl24: (deformed) AB + MO1-rpl24 ZDB-PUB-061229-22; (decreased thickness) AB + MO1-rpl24 ZDB-PUB-061229-22; (decreased length) AB + MO1-rpl24 ZDB-PUB-061229-22
- rpl27: (decreased thickness) WT + MO1-rpl27 ZDB-PUB-141127-4
- rpl28: (decreased thickness) rpl28<hi3893Tg/hi3893Tg> ZDB-PUB-040708-1; (decreased length) AB + MO1-rpl28 ZDB-PUB-061229-22; (deformed) AB + MO1-rpl28 ZDB-PUB-061229-22
- rpl35: (decreased thickness) AB + MO1-rpl35 ZDB-PUB-140317-34; (decreased thickness) rpl35<hi258Tg/hi258Tg> ZDB-PUB-040708-1; (decreased thickness) AB + MO1-rpl35 ZDB-PUB-061229-22; 1 more
- rpl35a: (decreased thickness) AB + MO1-rpl35a ZDB-PUB-061229-22; (deformed) AB + MO1-rpl35a ZDB-PUB-061229-22; (decreased thickness) AB + MO1-rpl35a ZDB-PUB-140317-34
- rpl36a: (deformed) AB + MO1-rpl36a ZDB-PUB-061229-22; (yolk absent) rpl36a<hi10Tg/hi10Tg> ZDB-PUB-991102-1; (decreased thickness) AB + MO1-rpl36a ZDB-PUB-061229-22; 1 more
- rpl38 (ribosomal protein L38): (decreased length) AB + MO1-rpl38 ZDB-PUB-061229-22; (decreased thickness) AB + MO1-rpl38 ZDB-PUB-061229-22
- rpl6: (decreased thickness) rpl6<hi3655bTg/hi3655bTg> ZDB-PUB-040708-1; (decreased length) AB + MO1-rpl6 ZDB-PUB-061229-22
- rpl7: (decreased thickness) rpl7<hi1061Tg/hi1061Tg> ZDB-PUB-040708-1
- rpl7l1: (decreased thickness) rpl7l1<hi1793Tg/hi1793Tg> ZDB-PUB-040708-1
- rplp0: (decreased thickness) AB + MO1-rplp0 ZDB-PUB-061229-22
- rplp1: (decreased thickness) rplp1<hi1444Tg/hi1444Tg> ZDB-PUB-040708-1; (decreased thickness) AB + MO1-rplp1 ZDB-PUB-140317-34
- rplp2b: (decreased length) AB + MO1-rplp2b ZDB-PUB-061229-22; (decreased thickness) AB + MO1-rplp2b ZDB-PUB-061229-22
- rps11 (ribosomal protein S11): (decreased thickness) rps11<hi2799Tg/hi2799Tg> ZDB-PUB-040708-1
- rps12: (decreased thickness) rps12<hi1227Tg/hi1227Tg> ZDB-PUB-040708-1
- rps14: (morphology) rps14<zf626/zf626> (AB) ZDB-PUB-160525-11
- rps15 (ribosomal protein S15): (decreased thickness) rps15<hi2430Tg/hi2430Tg> ZDB-PUB-040708-1
- rps15a: (decreased thickness) rps15a<hi2649Tg/hi2649Tg> ZDB-PUB-040708-1; (decreased length) AB + MO1-rps15a ZDB-PUB-061229-22
- rps18: (decreased thickness) rps18<hi1026Tg/hi1026Tg> ZDB-PUB-040708-1
- rps19: (decreased thickness) AB + MO1-rps19 ZDB-PUB-061229-22; (decreased thickness) WT + MO1-rps19 ZDB-PUB-080728-15
- rps27.1: (decreased thickness) WT + MO1-rps27.1 ZDB-PUB-141127-4
- rps29: (decreased length) AB + MO1-rps29 ZDB-PUB-061229-22; (decreased thickness) AB + MO1-rps29 ZDB-PUB-061229-22; (deformed) AB + MO1-rps29 ZDB-PUB-061229-22; 1 more
- rps3: (decreased thickness) AB + MO1-rps3 ZDB-PUB-061229-22; (deformed) AB + MO1-rps3 ZDB-PUB-061229-22; (decreased thickness) AB + MO1-rps3 ZDB-PUB-140317-34
- rps4x: (decreased thickness) AB + MO1-rps4x ZDB-PUB-061229-22
- rps5: (decreased thickness) rps5<hi577bTg/hi577bTg> ZDB-PUB-040708-1
- rps7: (decreased thickness) rps7<hi1034bTg/hi1034bTg> ZDB-PUB-040708-1
- rps8a: (decreased thickness) AB + MO1-rps8a ZDB-PUB-061229-22; (decreased thickness) rps8a<hi1974Tg/hi1974Tg> ZDB-PUB-040708-1
- rpsa: (decreased thickness) rpsa<hi1479Tg/hi1479Tg> ZDB-PUB-040708-1
- rrm2: (decreased thickness) rrm2<hi688Tg/hi688Tg> ZDB-PUB-040708-1
- rrp1: (decreased thickness) rrp1<hi2689Tg/hi2689Tg> ZDB-PUB-040708-1
- rspo1: (decreased width) rspo1<y135/y135>; y1Tg/y1Tg ZDB-PUB-111027-31
- sat: (decreased thickness) sat<m465/m465> (AB) ZDB-PUB-970210-18
- scarna1: (morphology) AB + MO1-scarna1 ZDB-PUB-150429-4
- scn12aa: (decreased length) WT + MO2-scn12aa ZDB-PUB-100330-29
- scn5lab: (decreased length) WT + MO2-scn5lab ZDB-PUB-100330-29
- scrib: (decreased length) scrib<rw468/rw468> ZDB-PUB-050419-6
- sdc2: (morphology) AB + MO5-sdc2 ZDB-PUB-090828-15; (morphology) AB + MO4-sdc2 ZDB-PUB-090828-15
- septin9a: (structure) WT + MO2-septin9a ZDB-PUB-100601-5; (structure) WT + MO1-septin9a ZDB-PUB-100601-5
- sf3b1: (decreased thickness) sf3b1<hi3394aTg/hi3394aTg> ZDB-PUB-040708-1
- sf3b5: (absent) sf3b5<hi2271Tg/hi2271Tg> ZDB-PUB-040708-1
- slc2a1a: (decreased thickness) WT + MO1-slc2a1a ZDB-PUB-060323-23; (decreased size) WT + MO1-slc2a1a ZDB-PUB-060323-23; (decreased size) WT + MO2-slc2a1a ZDB-PUB-060323-23; 2 more
- slc48a1b: (decreased length) WT + MO2-slc48a1b ZDB-PUB-080422-6
- smad1 (SMAD family member 1): (morphology) WT + MO1-smad1 ZDB-PUB-070907-21; (morphology) WT + MO3-smad1 ZDB-PUB-140410-10; (decreased length) pt510Tg + MO1-smad1 ZDB-PUB-110316-14
- smarcc1a: (increased thickness) smarcc1a<sk29/sk29> ZDB-PUB-230422-49
- smg5: (decreased thickness) TU + MO1-smg5 ZDB-PUB-090511-1
- smg6: (decreased thickness) TU + MO1-smg6 ZDB-PUB-090511-1
- smoc2: (decreased length) WT + MO4-tp53 + MO5-smoc2 ZDB-PUB-140722-8; (decreased length) WT + MO4-tp53 + MO6-smoc2 ZDB-PUB-140722-8
- snord118a: (morphology) snord118a<ue501/ue501>; s843Tg ZDB-PUB-200504-2
- snord44: (hypoplastic) WT + MO2-snord44 ZDB-PUB-110920-7; (hypoplastic) WT + MO1-snord44 ZDB-PUB-110920-7
- snrpd1: (decreased thickness) snrpd1<hi601Tg/hi601Tg> ZDB-PUB-040708-1
- solr: (decreased thickness) solr<m461/m461> (AB) ZDB-PUB-970210-18
- sox17: (increased thickness) WT + MO2-sox17 ZDB-PUB-101011-54
- sox32: (increased thickness) sox32<ta56/ta56> ZDB-PUB-991102-11
- spast: (morphology) AB + MO2-spast ZDB-PUB-120514-4; (morphology) WT + MO3-spast ZDB-PUB-160109-6
- spint1a (serine peptidase inhibitor, Kunitz type 1 a): (degenerate) spint1a<hi2217Tg/hi2217Tg> (AB) ZDB-PUB-070924-4; (degenerate) AB + MO2-spint1a ZDB-PUB-070924-4
- spns1: (decreased thickness) spns1<hi891Tg/hi891Tg> ZDB-PUB-080826-21; (decreased thickness) spns1<hi891Tg/hi891Tg> ZDB-PUB-040708-1; (absent) spns1<hi891Tg/hi891Tg> ZDB-PUB-040708-1
- spz: (decreased thickness) spz<m250/m250> (AB) ZDB-PUB-970210-18
- stk25a: (morphology) WT + MO2-stk25a ZDB-PUB-120105-82
- supt5h: (decreased length) supt5h<sk8/sk8> ZDB-PUB-081105-15
- syf2: (decreased size) WT + MO1-syf2 ZDB-PUB-120327-13
- szl: (increased size) szl<tz209/tz209> ZDB-PUB-970210-8; (increased size) szl<tm305/tm305> ZDB-PUB-970210-8; (wholly ventralized) szl<tm305/tm305> ZDB-PUB-970210-8
- tbxta: (decreased length) tbxta<b195/b195> ZDB-PUB-080309-1
- tdgf1: (decreased length) tdgf1<tz257/tz257> ZDB-PUB-970210-12; (increased thickness) tdgf1<tz257/tz257> ZDB-PUB-970210-12; (aplastic) tdgf1<tz257/tz257> ZDB-PUB-110609-58
- tnfsf18: (morphology) WT + MO2-tnfsf18 ZDB-PUB-090716-24
- top2a: (decreased thickness) top2a<hi3635Tg/hi3635Tg> ZDB-PUB-040708-1
- trpv6 (transient receptor potential cation channel, subfamily V, member 6): (integument physical object quality) trpv6<t25927/t25927> ZDB-PUB-110628-15
- u2af1: (decreased thickness) u2af1<hi199Tg/hi199Tg> ZDB-PUB-040708-1
- uchl5: (decreased thickness) AB + MO1-uchl5 ZDB-PUB-100105-30
- unc5b: (aplastic) AB + MO2-unc5b ZDB-PUB-100518-16
- unm_m383: (decreased thickness) unm_m383<m383/m383> (AB) ZDB-PUB-970210-18
- unm_m488: (decreased thickness) unm_m488<m488/m488> (AB) ZDB-PUB-970210-18
- unm_m514: (decreased thickness) unm_m514<m514/m514> (AB) ZDB-PUB-970210-18
- unm_m613: (decreased thickness) unm_m613<m613/m613> (AB) ZDB-PUB-970210-18
- upf1 (UPF1 RNA helicase and ATPase): (disorganized) TU + MO1-upf1 ZDB-PUB-090511-1; (disorganized) TU + MO2-upf1 ZDB-PUB-090511-1; (disorganized) TU + MO1-upf1 + MO4-tp53 ZDB-PUB-090511-1
- upf2: (decreased thickness) TU + MO1-upf2 ZDB-PUB-090511-1
- usb1: (decreased thickness) AB + MO1-usb1 ZDB-PUB-150408-8; (decreased thickness) AB + MO2-usb1 ZDB-PUB-150408-8
- usp11: (decreased thickness) AB + MO1-usp11 ZDB-PUB-100105-30
- usp12b: (decreased thickness) AB + MO1-usp12b ZDB-PUB-100105-30
- usp2b: (decreased thickness) AB + MO1-usp2b ZDB-PUB-100105-30
- usp4: (decreased thickness) AB + MO1-usp4 ZDB-PUB-100105-30
- usp45: (decreased thickness) AB + MO1-usp45 ZDB-PUB-100105-30
- uspl1: (decreased thickness) uspl1<hi3662Tg/hi3662Tg> ZDB-PUB-040708-1
- vangl2 (VANGL planar cell polarity protein 2): (increased width) vangl2<tk50f/tk50f> ZDB-PUB-060124-10; (decreased length) vangl2<tk50f/tk50f> ZDB-PUB-060124-10; (decreased length) vangl2<rw75> ZDB-PUB-050419-6
- vegfaa: (decreased amount) vegfaa<bns1/bns1> ZDB-PUB-220312-6
- vik: (decreased thickness) vik<m331/m331> (AB) ZDB-PUB-970210-18
- wnt5b: (increased thickness) wnt5b<tc271b/tc271b> ZDB-PUB-970210-12; (decreased length) wnt5b<tc271b/tc271b> ZDB-PUB-970210-12; (decreased length) WT + MO2-wnt5b ZDB-PUB-051101-8; 12 more
- wnt8a (wingless-type MMTV integration site family, member 8a): (absent) wnt8a<nub22/nub22> (AB) ZDB-PUB-171207-2; (absent) wnt8a<nub20/nub20> (AB) ZDB-PUB-171207-2; (absent) wnt8a<nub21/nub21> (AB) ZDB-PUB-171207-2; 2 more
- zfyve27 (zinc finger, FYVE domain containing 27): (morphology) AB + MO1-zfyve27 ZDB-PUB-120514-4
- zranb1b: (aplastic) AB + MO1-zranb1b ZDB-PUB-100105-30

Identifier: ZFA:0000106
Synonyms: yolk extension
Parent terms: is a organism subdivision; part of yolk
